GTEx Liver 20-29 vs 60-69
Homo sapiens, Harmonizome dataset GTEx Tissue-Specific Aging Signatures

aging signature described by "GTEx [Tissue] [Background Age] vs [Sample Age]" (Genotype Tissue Expression)

Set type: tissue sample
Association: gene-tissue sample associations by differential expression of gene across tissue samples
Measurement: gene expression by RNA-seq

Increased expression (250):
IPO5P1, ESRRG, NCAM1, PARD3B, KCNQ1OT1, LRCOL1, ZC3H12B, ANXA13, PHACTR3, SCARA5, SLC25A18, ITIH5, ABI3BP, ZNF671, ZNF329, ZIC1, ASTN2, IGIP, CSTA, PKHD1, STAG3L4, ADRA1D, NTRK2, SSPN, IL20RB,
SESN1, SOX9-AS1, COL4A5, ZNF22-AS1, FREM2, BHLHE22, SYT1, ADGRB3, DDB2, ARHGEF26, SPATA18, FAM13C, TAT-AS1, LINC00310, DCN, GLP2R, TPRG1, ARID4A, DPT, MATN2, MAPK10, PTGDS, CXCL12, MFAP4, PLEKHB1,
GAS6-AS1, LINC01558, FAM229B, ATP1A2, RASA4CP, SLC6A19, NEO1, ANK2, PEX6, FIGN, LRP11, HS1BP3-IT1, COLEC10, ACE2, ARHGEF37, MAB21L4, RWDD3, ZNF605, OLFML3, OLFML1, SCN4B, LINC00954, ZNF585B, NAPEPLD, WNK3,
IGSF1, ZNF510, MAMDC2-AS1, CAPN3, ARID3C, MAGOH2P, CYB5R5, CCDC9B, HMGCLL1, CAMK4, ZNF528, SEPTIN4, GRAMD2B, ZNF283, CFAP70, PGBD1, PTGR3, MANEAL, GSTM5, GSTM2, ICMT-DT, UBA6-DT, CCDC146, HISLA, CRMP1,
MANEA-DT, ARMC12, CCDC28A-AS1, CFAP91, LRRC37A17P, TERLR1, DNASE1L2, CD160, TNNI1, PLXDC1, PJVK, HORMAD2, PUS10, GPM6B, PAX8-AS1, RNF180, L1CAM, PLCB4, CDC42BPA, SCN7A, LINC00174, ZNF253, ZNF254, LGSN, ARHGEF26-AS1,
MCMDC2, CCDC125, ATF7IP, PTN, ZIC4, TSPAN8, CXCL14, LINC01018, TIA1, VN1R1, MGC27382, PTEN, ATP13A4, SATB2, MIR99AHG, CAPN12, CADM2, ZNF229, CCR6, LINC01485, PPP2R2B, HMCN1, LINC00663, DDTL, ARHGAP33,
CCDC7, LINC01484, LINC01370, COL21A1, ANKRD65, ZNF543, ZNF540, KLF9, IL20RA, LINC00299, CCL19, MAMDC2, TCTN1, TESPA1, CCDC3, TMEM105, CCDC158, CCDC152, KLHDC9, PSD, IGFBP5, PHLDA3, LINC01237, ZNF546, TCEANC2,
CDKN2AIP, PCBP1-AS1, CCDC162P, PLA2G6, TTC23, LINC00847, COL14A1, GOLGA8M, LRRC28, CAMKK2, ZNF112, GUSBP2, ZNF252P-AS1, LINC00870, SFRP5, TTC14, SAMD5, VSTM4, LRRC3, RNF207, CYP4X1, TAPT1-AS1, HSD11B2, GPC6, CPEB3,
ATP1B2, ZNF345, LUM, LINC00365, LBX2, ZGLP1, CAPS, LGALS4, ZC4H2, CFAP57, CAB39L, LGI4, SIGLEC17P, MOGAT3, ASPN, KIAA0408, ZNF181, FBLN5, FBLN1, CXCL2, HPGD, PRLR, LCN12, LEFTY1, CYBRD1,
BCRP3, TRPM3, MIPOL1, KCNJ16, VIPR1-AS1, PIK3C2G, PHYHD1, TBC1D2B, PRKG1, ZKSCAN1, ZNF471, SKP1P1, PRIMA1, PPP1R3B, MAST1, DBH, VIPR1, PRCD, HNF4A-AS1, ZNF404, MMACHC, KCNK17, PPP1R12B, GRIP2, HSF4

Decreased expression (250):
CTSL, PCDH17, S100A8, RELT, PELI1, CSF2RB, LILRB2, CD93, S100A9, PTPRE, TFPI2, ALOX5, MED10, FTH1, MPO, SLC43A2, DYSF, FERMT3, MMP24, HCK, WDR46, FPR2, FJX1, DHX38, S100A12,
SMOX, IL36R, GCA, SEMA6B, DUSP5, NFE2, CNGB1, CYTOR, H3-3B, MCEMP1, NLRP3, OLFM4, TM4SF1, FOSL1, HMOX1, AZU1, UCK2, RGS19, ZFAND2A, ADM, EPHB4, LTF, TLR2, CR1, S100P,
GMIP, LILRP2, IRF4, ETV6, IL33, LILRA2, MMP9, CD300E, MIDN, HIF1A, IL1B, UTP4, SF3B4, STX11, HK3, LRRC25, TEAD4, ERH, LGMN, BATF, ITGA5, CD209, SLC20A1, ADGRE1, OSCAR,
SNHG29, FCER1G, TLNRD1, DOK3, LYN, MYBPC3, ZZEF1, LRRC8B, SNRPA1, RPS28P7, CD274, CASP4, CD163, SELPLG, RNH1, MSTO2P, METRNL, NETO2, MPEG1, NPM1, NPM3, PRMT1, LDHAP4, CDH5, CCRL2,
ARID3A, NELL2, ROBO4, BABAM2, CEACAM4, BAZ1A, NOMO3, BATF3, PES1, SRP72, SH3BP5, RNF126, NOB1, SPI1, BZW2, MGAM, RFLNB, SARS1, MARS1, BUD23, MYG1, POLR1G, RRS1, ST6GALNAC4, CD300LF,
RNF181, PRG4, BEST1, PA2G4, SERTAD1, PANX1, PLEKHO2, SNRPB, LTV1, SEC61G, SNORD22, PSMA6, SACS, S1PR1, SSBP1, ARPC2, SOCS3, SOCS1, CCR1, SEMA3F, RUNX1, RNF113A, SF3A3, SLCO4A1, BOP1,
SIRPB1, PARL, MYBBP1A, S100A10, ARL4A, LCN2, MIR18A, SLC52A2, CDK11B, LAIR1, MFSD12, CD55, RABGGTB, RSL1D1, CD177, SNN, CYBB, SNHG15, SMYD5, RNF19B, PDCL3, PNP, NOP2, BCL6B, SNAPC1,
RPS21, C2CD4B, PSMD13, LDLRAD3, SLA, RIPK2, SLC7A1, SERPINB1, SERPINB9, SAMSN1, RNF175, MAP1S, PSMD12, MIR4435-2HG, RASGRP4, MAGOH, PCDH12, BMS1, MAPKAPK2, MSR1, C1QBP, RRP9, MIR22HG, SIGLEC14, MARCO,
SLC7A5, PTAFR, RPL39, SLC3A2, CA13, MTA2, NOC4L, CD68, MROH1, PLK3, RRP12, NMB, NXT1, MTHFD1L, NME1, CDKN2B, LYVE1, SIGLEC5, MSN, CCT7, CCT8, SFXN4, NAGK, SEC13, SPHK1,
ATP1A1, SPPL2B, PPP6R1, PGM3, MSANTD3, PADI4, NOL10, MLKL, LIMK2, NAT10, NOS3, MSTO1, SGMS2, LAS1L, MAP2K3, PPRC1, NCEH1, RASIP1, PITRM1, NABP1, RIOK2, PRPF19, PITX3, NOLC1, NOP56
